Organism: Homo sapiens
Source: CellMarker 2.0
Tissue: Heart muscle
Condition: normal

Marker genes (4):
- Cd209a: experiment (PMID 34870762)
- CLEC9A (C-type lectin domain containing 9A): experiment (PMID 34870762)
- IRF8 (interferon regulatory factor 8): experiment (PMID 34870762)
- XCR1 (X-C motif chemokine receptor 1): experiment (PMID 34870762)

Cell type: Dendritic cell, Heart muscle
Cell Ontology: CL:0000451
Papers: Single-cell transcriptomic identified HIF1A as a target for attenuating acute rejection after heart transplantation. Basic research in cardiology 2021 (PMID 34870762)
